Organism: Gallus gallus
Source: Gene Ontology annotations
Aspect: molecular function
Evidence codes: IBA biological aspect of ancestor; IEA electronic annotation; ISS sequence or structural similarity

Genes annotated directly (3):
- METTL4: enables, IBA; IEA
- HENMT1: enables, IEA; ISS; IBA
- BCDIN3D: enables, IBA; IEA

Genes annotated directly: enables, IEA (20):
CMTR1, CMTR2, METTL2B, METTL3, METTL7A, METTL8, MRM1, MRM3, NOP2, NSUN2, NSUN3, NSUN4, NSUN5, NSUN6, SPOUT1, TARBP1, THUMPD2, THUMPD3, TRMT2A, TRMT2B

Further genes annotated to more specific terms (33):
- DIMT1 (DIM1 dimethyladenosine transferase 1 homolog)
- MRM2
- ZCCHC4 (zinc finger CCHC-type containing 4)
- METTL6
- TFB1M (transcription factor B1, mitochondrial)
- WBSCR22 (Williams-Beuren syndrome chromosome region 22)
- METTL15
- TRMT5
- TRMT10A
- PCIF1 (PDX1 C-terminal inhibiting factor 1)
- TRMT61B
- TRMT44
- TRMT10B
- METTL14
- FTSJ1
- TGS1 (trimethylguanosine synthase 1)
- FDXACB1 (ferredoxin-fold anticodon binding domain containing 1)
- TRMT10C
- TRMT13
- TRMT1L
- ALKBH8
- TRMT61A
- TFB2M (transcription factor B2, mitochondrial)
- METTL25B
- TRDMT1
- RNMT
- TRMT11
- FTSJ3 (FtsJ homolog 3)
- METTL16
- TYW3 (tRNA-yW synthesizing protein 3 homolog)
- TRMT9B
- EMG1
- HPD (4-hydroxyphenylpyruvate dioxygenase)

GO term: RNA methyltransferase activity
Catalysis of the transfer of a methyl group from a donor to a nucleoside residue in an RNA molecule.
Identifier: GO:0008173
Parent terms: is a methyltransferase activity; is a catalytic activity, acting on RNA
Child terms with annotated genes: methyltransferase cap1 activity (1); mRNA methyltransferase activity (11); tRNA methyltransferase activity (26); rRNA methyltransferase activity (20); RNA 2'-O-methyltransferase activity (6); RNA cap trimethylguanosine synthase activity (1); snRNA methyltransferase activity (2); methyltransferase cap2 activity (1)
